# Renal cancer

Organism: Homo sapiens
Source: Enrichr library Rare Diseases AutoRIF ARCHS4 Predictions
Set type: genes associated with a disease
Resource: https://amp.pharm.mssm.edu/geneshot/

Genes (200):
SBNO2, MGAT4B, KDM2A, ARAP1, SRCAP, SEC16A, ATP13A1, OGFR, CLASRP, ARHGEF2, RNF19B, TMEM63B, BAG6, PLXNB2, TBC1D9B, SH3BP1, HDLBP, CLCN7, CNOT3, ABCD1, PLEKHM2, UNC93B1, PIM3, EHBP1L1, AP1B1,
PPARD, GRINA, NELFB, CSNK1G2, DLST, TYK2, SEPTIN9, PFKFB3, CTSZ, INTS1, SMG5, AP3D1, RXRA, FAM120A, REXO1, RPTOR, PLCB3, SRRM2, PTPN1, ANAPC2, HIRA, MGAT1, USP19, LAMP1, CARM1,
STRN4, GNB2, EIF4G1, SF1, GCN1, SLC38A10, TAOK2, KLF16, TMEM259, ELF4, CHPF2, SDF4, ERF, PHRF1, SRC, AKT1, AP5Z1, GANAB, RAPGEF1, CLUH, ZNF316, UPF1, TLN1, HNRNPUL1, KDM5C,
TNIP1, VASP, ZC3H7B, BCL3, CENPB, RRBP1, INF2, ELL, GRAMD1A, ZDHHC5, SUPT6H, SYMPK, APH1A, ZNF865, BLTP2, ANKRD52, TRIM25, TATDN2, SPHK1, UBE2Z, INPPL1, KMT2B, MINK1, TGOLN2, MAPKAPK2,
ISY1-RAB43, TRAPPC10, DNM2, SART1, NINJ1, TBC1D2B, SZRD1, ANXA11, SLC15A3, WDR1, GAK, PNPLA6, HNRNPL, NCOR2, HTT, MAN2B1, TPCN1, ZC3H12A, CCDC71, CCAR2, FLII, ACTN4, EML3, MOGS, NFKB2,
XAB2, RELB, FBRS, SLC39A7, SEC61A1, CTDSP1, IGF2R, TICAM1, MLLT6, KHNYN, AKT1S1, STAT6, LRP10, U2AF2, TOM1, GATAD2A, NACC1, HELZ2, MAFG, MYO9B, NAGLU, ZMIZ2, GAA, TMEM127, RAB35,
FOSL2, PPP6R1, PPP1R9B, NUCB1, TFE3, CMTR1, SCAF1, CIC, DHX38, PACSIN2, WDR81, CAPNS1, PPP1R12C, TNFRSF14, SBF1, NOP9, GRN, EHD1, PRKCSH, TCIRG1, ABCC1, ZSWIM8, CLPTM1, SIRPA, ZNF710,
KIAA2013, TMBIM1, DOT1L, CEBPB, ACIN1, DCAF15, CAPN15, ATXN2L, MED15, PIEZO1, PCNX3, PTBP1, CHMP4B, ATXN7L3, ARHGEF11, PTPN23, PBX2, SLC4A2, RAB5C, FURIN, LASP1, MYH9, PRRC2A, USF2, GNAI2
